Organism: Homo sapiens
Source: miEAA, GO Annotations indirect mature

microRNAs (18):
- hsa-let-7b-5p
- hsa-miR-1226-3p
- hsa-miR-18a-3p
- hsa-miR-193a-3p
- hsa-miR-193b-3p
- hsa-miR-194-5p
- hsa-miR-196a-5p
- hsa-miR-19a-3p
- hsa-miR-19b-3p
- hsa-miR-203a-3p
- hsa-miR-26b-5p
- hsa-miR-34a-5p
- hsa-miR-375-3p
- hsa-miR-433-3p
- hsa-miR-484
- hsa-miR-615-3p
- hsa-miR-744-5p
- hsa-miR-99a-5p

microRNA set: dTMP biosynthetic process (GO:0006231)
